Organism: Rattus norvegicus
Source: Gene Ontology annotations
Aspect: biological process
Evidence codes: IBA biological aspect of ancestor; IEA electronic annotation; ISO sequence orthology; ISS sequence or structural similarity; TAS traceable author statement

Genes annotated directly (8):
- Gtpbp1 (GTP binding protein 1): involved in, IBA
- Elp6 (elongator acetyltransferase complex subunit 6): acts upstream of or within, ISO
- Gtpbp2 (GTP binding protein 2): involved in, IBA
- Eef1a2: acts upstream of or within, ISO | involved in, IEA; ISS; IBA
- Tufm: involved in, IEA; ISO
- Eif5a (eukaryotic translation initiation factor 5A): involved in, IEA; ISS; IBA; ISO
- Eef1a1: involved in, IEA; ISS; IBA; ISO
- Eef2: acts upstream of or within, ISO | involved in, TAS PMID:11849993; ISS; IBA; IEA; 1 more

Genes annotated directly: involved in, IEA; IBA (6):
- Eef1a1l1
- Eef1g
- AABR07006688.2
- Eif5a2 (eukaryotic translation initiation factor 5A2)
- Eef1d
- Eef1a1l2

Genes annotated directly: involved in, IEA (10):
Eef1b2, ENSRNOG00000066539, Gfm1, LOC100360522, Rplp1, Rplp1l1, Rplp2, Rplp2l2, Rplp2l3, Tsfm

Further genes annotated to more specific terms (44):
AABR07064719.2, Abce1, Ankzf1, Ascc2, Ascc3, Cdk5rap3, Ddrgk1, Eefsec, Eif4e2, Elac1, Gcn1, Gigyf2, Hbs1l, Klhdc10, Ltn1, Mrpl44, Mrpl58, Mtres1, Mtrfr, Nemf, Pelo, Pstk, Ptrh1, Rack1, Rchy1,
Rnf14, Rnf25, Sars1, Saysd1, Secisbp2, Secisbp2l, Selenow, Sepsecs, Skic2, Skic3, Skic8, Tcf25, Trip4, Trnau1ap, Trnt1, Ufl1, Ufsp2, Usp10, Zfp598

GO term: translational elongation
The successive addition of amino acid residues to a nascent polypeptide chain during protein biosynthesis.
Identifier: GO:0006414
Synonyms: translation elongation
Parent terms: is a macromolecule biosynthetic process; part of translation
Child terms with annotated genes: cytoplasmic translational elongation (40); translational readthrough (8); mitochondrial translational elongation (7)
